pi-body (GO:0071546)
Homo sapiens, miEAA, GO Annotations indirect mature

microRNAs (85):
hsa-miR-103b, hsa-miR-106a-5p, hsa-miR-106b-5p, hsa-miR-1199-5p, hsa-miR-122-5p, hsa-miR-1227-3p, hsa-miR-1234-3p, hsa-miR-1250-3p, hsa-miR-143-5p, hsa-miR-153-5p, hsa-miR-154-3p, hsa-miR-17-5p, hsa-miR-183-5p, hsa-miR-20a-5p, hsa-miR-20b-5p, hsa-miR-2114-3p, hsa-miR-215-3p, hsa-miR-221-3p, hsa-miR-3120-5p, hsa-miR-3135b, hsa-miR-3199, hsa-miR-335-5p, hsa-miR-33b-3p, hsa-miR-3529-5p, hsa-miR-3616-5p,
hsa-miR-3652, hsa-miR-3665, hsa-miR-379-5p, hsa-miR-3924, hsa-miR-423-5p, hsa-miR-4293, hsa-miR-4430, hsa-miR-4451, hsa-miR-4464, hsa-miR-4485-3p, hsa-miR-452-3p, hsa-miR-455-5p, hsa-miR-4650-3p, hsa-miR-4652-5p, hsa-miR-4666a-5p, hsa-miR-4740-5p, hsa-miR-4748, hsa-miR-4775, hsa-miR-4795-5p, hsa-miR-487a-3p, hsa-miR-497-3p, hsa-miR-5003-5p, hsa-miR-500a-5p, hsa-miR-500b-3p, hsa-miR-504-3p,
hsa-miR-5087, hsa-miR-515-3p, hsa-miR-519d-3p, hsa-miR-519e-3p, hsa-miR-520g-3p, hsa-miR-520h, hsa-miR-526b-3p, hsa-miR-548aa, hsa-miR-548ap-3p, hsa-miR-548t-3p, hsa-miR-5580-3p, hsa-miR-5693, hsa-miR-5698, hsa-miR-573, hsa-miR-590-3p, hsa-miR-6072, hsa-miR-6499-3p, hsa-miR-657, hsa-miR-6751-3p, hsa-miR-6773-3p, hsa-miR-6823-3p, hsa-miR-6857-3p, hsa-miR-6873-5p, hsa-miR-6879-3p, hsa-miR-6888-3p,
hsa-miR-6891-3p, hsa-miR-7107-5p, hsa-miR-744-5p, hsa-miR-8052, hsa-miR-8068, hsa-miR-8485, hsa-miR-887-3p, hsa-miR-891a-3p, hsa-miR-93-3p, hsa-miR-93-5p
